# Fentanyl

Organism: Homo sapiens
Source: Harmonizome dataset HMDB Metabolites of Enzymes
Set type: metabolite
Association: protein-metabolite associations by manual literature curation
Measurement: association by literature curation

The carboxamide resulting from the formal condensation of the aryl amino group of N-phenyl-1-(2-phenylethyl)piperidin-4-amine with propanoic acid. (Chemical Entities of Biological Interest Ontology, CHEBI_119915)

Genes (7):
ABCB1 CYP3A4 CYP3A5 CYP3A7 OPRD1 OPRK1 OPRM1

Link: http://www.hmdb.ca/metabolites/HMDB14951
